HTATIP2
Homo sapiens, miEAA, NPInter mature

microRNAs (26):
- hsa-miR-1224-3p
- hsa-miR-124-3p
- hsa-miR-142-3p
- hsa-miR-183-3p
- hsa-miR-186-3p
- hsa-miR-199a-3p
- hsa-miR-199b-3p
- hsa-miR-2278
- hsa-miR-25-3p
- hsa-miR-29a-5p
- hsa-miR-29b-2-5p
- hsa-miR-3129-5p
- hsa-miR-3133
- hsa-miR-3185
- hsa-miR-32-3p
- hsa-miR-33a-3p
- hsa-miR-367-3p
- hsa-miR-4275
- hsa-miR-466
- hsa-miR-505-3p
- hsa-miR-506-3p
- hsa-miR-532-3p
- hsa-miR-562
- hsa-miR-590-3p
- hsa-miR-600
- hsa-miR-613
